Gene set: malaria
Species: Homo sapiens
Database: Harmonizome dataset GAD Gene-Disease Associations
Description: A protozoan disease caused in humans by four species of the PLASMODIUM genus: PLASMODIUM FALCIPARUM; PLASMODIUM VIVAX; PLASMODIUM OVALE; and PLASMODIUM MALARIAE; and transmitted by the bite of an infected female mosquito of the genus ANOPHELES. Malaria is endemic in parts of Asia, Africa, Central and South America, Oceania, and certain Caribbean islands. It is characterized by extreme exhaustion associated with paroxysms of high FEVER; SWEATING; shaking CHILLS; and ANEMIA. Malaria in ANIMALS is caused by other species of plasmodia.. Malaria is a parasitic disease characterized as a vector-borne arthropod infectious acute or chronic disease caused by the presence of sporozoan parasites of the genus Plasmodium in the red blood cells, transmitted from an infected to an uninfected individual by the bite of anopheline mosquitoes, and characterized by periodic attacks of chills and fever that coincide with mass destruction of blood cells and the release of toxic substances by the parasite at the end of each reproductive cycle. Occurrance is widespread in tropical and subtropical regions, including parts of the Americas, Asia, and Africa.|A protozoan infection caused by the genus Plasmodium. There are four species of Plasmodium that can infect humans: Plasmodium falciparum, vivax, ovale, and malariae. It is transmitted to humans by infected mosquitoes. Signs and symptoms include paroxysmal high fever, sweating, chills, and anemia.|An Aconoidasida infectious disease characterized as a vector-borne infectious disease caused by the presence of protozoan parasites of the genus Plasmodium in the red blood cells, transmitted from an infected to an uninfected individual by the bite of anopheline mosquitoes, and characterized by periodic attacks of chills and fever that coincide with mass destruction of blood cells and the release of toxic substances by the parasite at the end of each reproductive cycle. (Experimental Factor Ontology, EFO_0001068)
Set type: disease
Association: gene-disease associations curated from genetic association studies
Measurement: genetic association by data aggregation from genome-wide association and other genetic association studies

Genes (55):
- FCGR2A (Fc gamma receptor IIa)
- ATP6V1G2 (ATPase H+ transporting V1 subunit G2)
- CD40LG (CD40 ligand)
- KIR3DL1 (killer cell immunoglobulin like receptor, three Ig domains and long cytoplasmic tail 1)
- MICB (MHC class I polypeptide-related sequence B)
- FCGR3B (Fc gamma receptor IIIb)
- GNAS (GNAS complex locus)
- KIR2DS4 (killer cell immunoglobulin like receptor, two Ig domains and short cytoplasmic tail 4 (gene/pseudogene))
- IL1RN (interleukin 1 receptor antagonist)
- LST1 (leukocyte specific transcript 1)
- IFNG (interferon gamma)
- TLR4 (toll like receptor 4)
- CYP3A5 (cytochrome P450 family 3 subfamily A member 5)
- TLR9 (toll like receptor 9)
- G6PD (glucose-6-phosphate dehydrogenase)
- PRRC2A (proline rich coiled-coil 2A)
- ACKR1 (atypical chemokine receptor 1 (Duffy blood group))
- GYPC (glycophorin C (Gerbich blood group))
- CR1 (complement C3b/C4b receptor 1 (Knops blood group))
- NOS1 (nitric oxide synthase 1)
- MBL2 (mannose binding lectin 2)
- IFNB1 (interferon beta 1)
- DDC (dopa decarboxylase)
- FCGR3A (Fc gamma receptor IIIa)
- NFKBIL1 (NFKB inhibitor like 1)
- PECAM1 (platelet and endothelial cell adhesion molecule 1)
- HFE (homeostatic iron regulator)
- IL4 (interleukin 4)
- HLA-B (major histocompatibility complex, class I, B)
- AIF1 (allograft inflammatory factor 1)
- IFNA1 (interferon alpha 1)
- NOS2 (nitric oxide synthase 2)
- CYP2B6 (cytochrome P450 family 2 subfamily B member 6)
- XK (X-linked Kx blood group antigen, Kell and VPS13A binding protein)
- NCR3 (natural cytotoxicity triggering receptor 3)
- SELE (selectin E)
- CYP3A4 (cytochrome P450 family 3 subfamily A member 4)
- HLA-DRB1 (major histocompatibility complex, class II, DR beta 1)
- ICAM1 (intercellular adhesion molecule 1)
- HBB (hemoglobin subunit beta)
- TNF (tumor necrosis factor)
- HLA-A (major histocompatibility complex, class I, A)
- CYP2C8 (cytochrome P450 family 2 subfamily C member 8)
- CD36 (CD36 molecule (CD36 blood group))
- TPI1 (triosephosphate isomerase 1)
- IFNAR1 (interferon alpha and beta receptor subunit 1)
- SCO1 (synthesis of cytochrome C oxidase 1)
- LTB (lymphotoxin beta)
- LTA (lymphotoxin alpha)
- HLA-DQB1 (major histocompatibility complex, class II, DQ beta 1)
- ABCB1 (ATP binding cassette subfamily B member 1)
- IFNA2 (interferon alpha 2)
- TLR2 (toll like receptor 2)
- KIR3DS1 (killer cell immunoglobulin like receptor, three Ig domains and short cytoplasmic tail 1)
- IL10 (interleukin 10)
